Gene set: urethral
Species: Homo sapiens
Database: Harmonizome dataset GeneRIF Biological Term Annotations
Set type: biological term
Association: gene-biological term associations from literature-supported statements describing functions of genes
Measurement: association by literature curation

Genes (14):
- AR (androgen receptor)
- BCL2A1 (BCL2 related protein A1)
- BIRC2 (baculoviral IAP repeat containing 2)
- BNC2 (basonuclin zinc finger protein 2)
- CCN2 (cellular communication network factor 2)
- CD1D (CD1d molecule)
- CDH1 (cadherin 1)
- IL6 (interleukin 6)
- NFKB1 (nuclear factor kappa B subunit 1)
- PTGS2 (prostaglandin-endoperoxide synthase 2)
- SRD5A2 (steroid 5 alpha-reductase 2)
- TGFB1 (transforming growth factor beta 1)
- TNF (tumor necrosis factor)
- TP53 (tumor protein p53)
